coenzyme A metabolic process
Candida tropicalis MYA-3404, Gene Ontology annotations

The chemical reactions and pathways involving coenzyme A, 3'-phosphoadenosine-(5')diphospho(4')pantatheine, an acyl carrier in many acylation and acyl-transfer reactions in which the intermediate is a thiol ester.

Identifier: GO:0015936
Synonyms: CoA metabolism; coenzyme A metabolism
Parent terms: is a nucleoside phosphate metabolic process; is a sulfur compound metabolic process; is a purine-containing compound metabolic process
Child terms with annotated genes: coenzyme A biosynthetic process (2)
Aspect: biological process
Evidence codes: IEA electronic annotation

Genes annotated directly (1):
- HMG1 (hydroxymethylglutaryl-CoA reductase (NADPH)): acts upstream of or within, IEA

Further genes annotated to more specific terms (2):
- CTRG_06121 (putative dephospho-CoA kinase)
- CTRG_02770 (pantothenate kinase)
